Organism: Danio rerio
Source: Alliance of Genome Resources disease annotations
Evidence codes: IEA electronic annotation

Associated genes (5):
- lamb3 (laminin subunit beta 3): implicated via orthology, IEA based on Lamb3 (Mmu)
- lamc2 (laminin subunit gamma 2): implicated via orthology, IEA based on Lamc2 (Mmu)
- itga6b (integrin subunit alpha 6b): implicated via orthology, IEA based on Itga6 (Mmu)
- itga6a (integrin subunit alpha 6a): implicated via orthology, IEA based on Itga6 (Mmu)
- itga6l (integrin, alpha 6, like): implicated via orthology, IEA based on Itga6 (Mmu)

Disease: junctional epidermolysis bullosa Herlitz type
A junctional epidermolysis bullosa characterized by autosomal recessive inheritance of severe blisters and extensive erosions, localized to the skin and mucous membranes, resulting in a failure to thrive and that has material basis in mutations in any 1 of the 3 genes encoding the subunits of laminin-5: LAMA3, LAMB3, and LAMC2. The Herlitz type is more severe than the related non-Herlitz type of junctional epidermolysis bullosa.
Identifier: DOID:0060737
Synonyms: epidermolysis bullosa junctionalis, Herlitz type; Epidermolysis Bullosa Letali; epidermolysis bullosa letalis; Herlitz-Pearson-type epidermolysis bullosa; JEB-H; JEB-Herlitz type
Parent terms: is a autosomal recessive disease; is a junctional epidermolysis bullosa
